Organism: Homo sapiens
Source: Human Phenotype Ontology gene annotations

Genes with this phenotype in their diseases (1):
- VPS13A (vacuolar protein sorting 13 homolog A): Choreoacanthocytosis (ORPHA:2388, occasional)

Phenotype: Self-neglect
A pathological neglect of personal needs and well-being that includes attending to self-grooming, personal care and the attention to cleanliness of personal space.
Identifier: HP:0025479
Parent terms: is a Abnormal diminished volition
